AEBP2 (AE binding protein 2)
Homo sapiens, ChEA3, ARCHS4 co-expression library

Content: the 300 genes whose expression follows the factor's most closely across public RNA-seq samples

Co-expressed genes (300):
TLK1, PPP1CB, CSNK1A1, BAG4, LSM12, SRSF6, TMEM33, TBL1XR1, ETNK1, TSPYL1, CAPZA1, SKIL, ANP32E, EIF4E, MIER1, EIF2S3, SAR1A, PAFAH1B2, VSIG10, LCLAT1, CACUL1, NAA15, SEC22B, MORF4L1, CHP1,
TOR1AIP2, HNRNPH1, TMTC3, TRA2A, ARF6, MAPK1IP1L, CNOT9, SET, RRP15, PTEN, LIN7C, DNAJC3, PHACTR2, RAP2C, DCUN1D1, PDS5B, SRSF3, ANKRD40, THRAP3, DCUN1D4, ARID2, FAM76A, RAB21, TRIM59, THAP5,
SUGT1, PRELID3B, NUDT19, FAM117B, BROX, FNIP1, TMEM209, UBE4A, NR6A1, MTPAP, EAF1, TMEM41B, RO60, SLC30A7, ZFX, CXADR, IAH1, CARMIL1, REEP3, ANKRD10, UBA6, SLX4IP, HELLS, DNAJA2, DNAJC16,
INO80D, OCLN, MRPL42, MMS22L, SYNJ2BP, ENAH, ZNF286A, ADNP, THUMPD1, CASP2, TIAL1, PRDX3, PPP6R3, EYA3, FAM234B, STRN3, SLC39A9, PALS2, TERF1, ELOVL6, CPNE8, PTBP2, SDF4, SRP9, PCNP,
CSTF1, BARD1, CRIPTO, RIN2, FAM171B, RAB5C, SAR1B, UBE2W, XRRA1, TMX1, MAK16, PER2, TBC1D24, AASS, CFL1, CCNC, TXLNA, PARD6B, CDC42BPA, SRPRB, DPYSL2, CBR4, LARP4B, PGGT1B, RAP2B,
EIF2S1, ERO1A, BCL10, SUMO1, PAN3, NHSL1, POGLUT1, SRGAP2C, DCP2, TMED4, RALY, MARCKS, SERINC5, ZNF121, SZRD1, PRPF39, DDAH1, GNB2, SINHCAF, ORC3, RAB35, NUP155, NUCB1, CRIPTO3, APH1A,
DCAF13, CNEP1R1, IGDCC4, GCNT4, EIF4H, ING3, BAG6, UBE2V2, EXOSC6, TMEM259, NANOG, BCAT1, SYT14, COMMD10, CTTN, PSMB5, ZDHHC2, NELFB, MARCHF6, MOGS, SBNO1, EIF1AD, GNB1, DNA2, YKT6,
SRGAP2B, RANBP17, PSMA3, DNAJC5, GPR22, TMEM170A, MINK1, GANAB, RDX, TULP4, AKT1, GTF2E1, ZNG1E, U2AF2, RGPD5, TOB1, BNIP3P17, MRPL39, SEC61A1, DNM2, PRKCSH, DCLRE1C, SSR1, USP44, ATXN7L3,
SH3BP5L, PSMD12, TAOK2, ZNF284, IDH1, MIMS1, PFKL, UPF1, TRAPPC2, PNPO, CSNK2A2, PSMD11, SLC41A2, TMEM263, SLC35F2, CLPTM1, NUP43, ZNG1A, INPPL1, DAAM1, SYNC, BMS1P16, RAD52, ZC3H4, ZIC2,
GAN, RAB33B, R3HDM2, ACADVL, NUP35, RAB1B, HNRNPUL1, GRINA, ACVR2A, PFKFB2, TMEM126B, PAK1IP1, RBBP4, PTPA, ANAPC2, ZFP42, SRSF10, WNK3, P4HB, GNAI2, PPP6R1, SLC39A10, THOC2, KPNA6, SENP5,
SDHD, PRXL2C, UBE2N, FANCL, SRP19, EIF4EP2, SNRNP70, ISY1-RAB43, NT5DC3, L1TD1, LASP1, OPN1SW, HDGF, NAA20, KDM5C, NOP9, MDH1, USP5, ERGIC2, DNMT3A, TPD52L2, PPP1R12C, RPS9, OSTC, PPP1R9B,
EEF1AKMT3, HNRNPK, NXNL2, SBF1, MGAT4B, TCF23, PKN1, TLE5, ABHD17A, POLR3G, NUP107, CHPF2, EEF1E1, PRRC2A, MCOLN3, ATP6V0C, ZNF814, SKP1, BSG, CHTF8, TTC39C, OTUD3, LDHB, INO80E, CHMP4B
